Gene list: decreased susceptibility to parasitic infection
Species: Mus musculus (genes given as human orthologs)
Database: Harmonizome dataset MPO Gene-Phenotype Associations
Description: reduced likelihood that an organism will develop ill effects from a parasitic infection or from components of or toxins produced by parasites (Mammalian Phenotype Ontology, MP_0005026)
Link: http://www.informatics.jax.org/searches/Phat.cgi?id=MP:0005026
Set type: phenotype
Association: gene-phenotype associations from phenotyping studies of knockout mice
Measurement: association by various assays depending on phenotype

Genes (34):
SH2D1A, B2M, MYD88, TLR9, UCP2, ANK1, CD81, PKLR, RETNLB, IL13RA1, HLA-DQB1, ITGAD, CD274, RAG2, TLR2, MRC1, AQP9, CIITA, JAK3, FOXN1, IL13, REL, LTA, FCGR2B, TNF,
VTCN1, IL6R, ICAM1, BCL2A1, IFNG, IL4, SPTA1, SLAMF6, VDR
